Organism: Mus musculus
Source: Gene Ontology annotations
Aspect: biological process
Evidence codes: IGI genetic interaction; IMP mutant phenotype

Genes annotated directly (1):
- Spart (spartin): acts upstream of or within, IGI with Ist1 (negatively regulates collateral sprouting in absence of injury) PMID:22619377; IMP (negatively regulates collateral sprouting in absence of injury) PMID:22619377

GO term: negative regulation of collateral sprouting in absence of injury
Any process that stops, prevents, or reduces the frequency, rate or extent of collateral sprouting in the absence of injury.
Identifier: GO:0048698
Synonyms: down regulation of collateral sprouting in the absence of injury; down-regulation of collateral sprouting in the absence of injury; downregulation of collateral sprouting in the absence of injury
Parent terms: is a negative regulation of collateral sprouting; is a regulation of collateral sprouting in absence of injury
Regulates: negatively regulates collateral sprouting in absence of injury
